Organism: Mus musculus
Source: Rat Genome Database disease ontology annotations
Evidence codes: IAGP association of genotype and phenotype; ISO sequence orthology

Genes annotated directly (6):
- Agt (angiotensinogen): ISO PMID:14605247
- Ptgs2 (prostaglandin-endoperoxide synthase 2): ISO PMID:12621123
- Atf2 (activating transcription factor 2): IAGP from MouseDO
- Nos2 (nitric oxide synthase 2, inducible): ISO PMID:12621123
- Scgb1a1 (secretoglobin, family 1A, member 1): ISO PMID:21567110
- Agtr2 (angiotensin II receptor, type 2): treatment, ISO PMID:14605247

Disease: meconium aspiration syndrome
A lung disease that is characterized by a newborn breathing in a mixture of meconium and amniotic fluid into the lungs around the time of delivery.
Identifier: DOID:11049
Synonyms: meconium aspiration; meconium inhalation; neonatal aspiration of meconium
Parent terms: is a syndrome; is a Lung Injury; is a Fetal Diseases; is a Infant, Newborn, Diseases; is a Respiration Disorders
